Organism: Danio rerio
Source: Gene Ontology annotations
Aspect: cellular component
Evidence codes: IBA biological aspect of ancestor

Genes annotated directly: part of, IBA (5):
cnga3a, cngb3.2, cnga4, cnga3b, cnga1a

GO term: intracellular cyclic nucleotide activated cation channel complex
A protein complex that forms a transmembrane channel through which cations ions may pass in response to an intracellular cyclic nucleotide binding to the channel complex or one of its constituent parts.
Identifier: GO:0017071
Parent terms: is a cation channel complex
